Organism: Drosophila melanogaster
Source: FlyEnrichr library KEGG 2019
Set type: genes taking part in a curated pathway

Genes (65):
Abcd3, ACOX1, Acox3, Acox57D-d, Acox57D-p, Acsl, Agps, Agxt, Amacr, AOX1, AOX2, AOX3, AOX4, CatB, CG10096, CG10097, CG12355, CG1441, CG14777, CG14778, CG14893, CG17560, CG17562, CG18094, CG32262,
CG32263, CG33474, CG4586, CG4770, CG5065, CG5122, CG5265, CG8306, CG9577, CRAT, CROT, Daao2, Dci, Gnpat, Idh, Mfe2, Mpv17, Mvk, Pex1, Pex10, Pex11, Pex12, Pex13, Pex14, Pex16,
Pex19, Pex2, Pex3, Pex5, Pex6, Pex7, plh, PMP34, Pmvk, Prx1, Prx2, Sgp, Sod2, Sod3, wat

Set: Peroxisome
